# SARS perturbation; 286 Up Genes from GEN3VA; Human airway epithelium (HAE) cells; Accession: GSE47961 Platform: GPL6480; Entry 3

Organism: Homo sapiens
Source: Enrichr library COVID-19 Related Gene Sets 2021
Set type: gene sets from coronavirus studies: infection signatures, host interactors and screen hits
Resource: https://maayanlab.cloud/covid19/

Genes (250):
A1CF, AANAT, ACTL7A, ACTL8, ADAM8, ADAMDEC1, ADAMTS9, ADORA3, AIM2, ALOX5AP, APOBEC3A, APOBEC3B, ARL4D, ATF3, BACH2, BARX1, BATF2, BST2, CARD11, CCL5, CD55, CD83, CD84, CDH19, CDH9,
CHRNA2, CHRNB3, CLEC7A, CLPSL2, CPEB2, CREB5, CSAG1, CSF3, CSRNP1, CTLA4, CXCL10, CXCL11, CXCL2, CXCL3, CXCL8, CXCL9, CYP26A1, DDX60, DDX60L, DEFB105B, DHX58, DKK4, DPYS, DRD3, DUSP1,
DUSP2, DUSP5, DUSP6, EDAR, EDN1, EGR1, EGR2, EGR3, EGR4, EIF2AK2, EPSTI1, EREG, ERVV-1, ETV7, F11, FADS2, FAM43B, FBXO39, FCER1A, FOS, FOSB, FRMD1, FRMD3, GADD45B, GAL3ST1,
GARIN1B, GBP1, GBP4, GBP5, GEM, GFAP, GLYCTK, GMPR, GPR17, GPR78, GPRC6A, GRIK3, GYPC, HAS1, HBA2, HERC5, HERC6, HHIP, HMGCS2, HSD11B1, HSH2D, HSPA6, IDO1, IER2, IER3,
IFI27, IFI35, IFI44, IFI44L, IFI6, IFIH1, IFIT1, IFIT2, IFIT3, IFIT5, IFITM1, IFITM2, IFITM3, IFNB1, IFNL1, IFNL2, IFNL3, IL12B, IL1RN, IL20, IL27, IL4I1, IL6, INSM2, IRF4,
IRF7, IRF9, ISG15, ISG20, JUN, JUNB, KCNN1, KLF6, KLHDC7B, KRT24, KRTAP4-6, KRTAP9-2, LAMP3, LAMP5, LINC03103, MAB21L2, MAFF, MAGEA8, MAP4K1, MX1, MX2, NAT8, NKG7, NKX6-3, NLRC5,
NLRP8, NOSTRIN, NPFFR2, NR1D1, NR4A1, NT5C3A, NTS, OAS1, OAS2, OAS3, OASL, OLFM1, OR2B6, OR52A1, OR8H1, OVOL1, P2RY8, PAEP, PAPPA, PARP12, PARP14, PARP9, PARVG, PDE4B, PIK3AP1,
PIM3, PKD1L2, PLA2G4C, PLA2G4F, PLSCR1, PLVAP, PMAIP1, PNPLA5, POM121L12, PPM1K, PTX3, RASD1, RBM11, RGR, RGS1, RGS8, RIGI, RSAD2, RTP4, SAMD10, SAMD9, SAMD9L, SCRT2, SCTR, SLC15A3,
SLC5A10, SLC6A4, SLCO4A1, SNTG2, SOCS1, SOCS3, SP110, SPDYA, SPRR2E, SPRR3, SSTR2, SSTR3, SSX2, STAC, STAT1, SYNGR4, TAGAP, TAP1, TCEAL2, TEK, TESC, TEX19, TGM1, THEMIS2, TMED6,
TMEM140, TMEM204, TMEM95, TNFAIP3, TNFAIP6, TNFRSF9, TNFSF13B, TNIP3, TOMM20L, TOR1B, TREH, TRIM14, TRIML2, UBE2L6, UBQLNL, UCN3, USP18, WDFY4, WFDC9, XAF1, ZBP1, ZBTB32, ZBTB47, ZFP36, ZNF676

Study: GSE47961
